Organism: Homo sapiens
Source: Enrichr library DepMap WG CRISPR Screens Sanger CellLines 2019
Set type: genes whose CRISPR knockout reduces the fitness of a cancer cell line
Resource: https://depmap.org/

Genes (361):
TFB2M, TAF8, KRT8, NOC4L, FBXO42, SCYL1, CDK2, BRD2, NSMCE3, TNPO1, NCKAP5L, DEFB129, MCPH1, CARM1, FERMT2, VCX2, SOFU1, COX6A1, CAND1, MRPL17, NDUFB7, SCAP, ACTB, TUBB4B, ZNF285,
DPY30, RSPH9, LSM10, ANAPC15, SRP72, SREK1IP1, NAA25, FAM168A, SSBP1, DHPS, DYNLL1, KMT5A, TAMM41, COX20, NDUFAF2, TAF2, MRPL48, ZNF622, GTF3C5, MBTPS1, SKA3, FIBIN, POU5F1, MRPL10, HUS1,
PELO, ING3, ALG10B, PPIE, OCM2, TOR1AIP2, SNAPIN, PTK2, YJEFN3, HUWE1, PSAT1, STIL, ACLY, ELP2, NUP35, SMARCD1, PA2G4, OLA1, TOMM20, PPP1CA, CEND1, UTP23, ACTR3, NSMCE4A, PRB1,
ARPC1A, CEP192, ARFRP1, NFYB, BCS1L, CRIPTO, MAGEH1, RPL22L1, CAD, NOL11, ZC3H13, KRT81, RPL26L1, KAT5, GTF3C3, MRE11, SMS, MRPS22, TUBG2, KRTAP5-8, NBAS, AQP7, PLG, AMD1, TBP,
XAGE3, MRPL57, USP14, EIF4G1, CCDC86, MRPL24, ZNF574, PAXBP1, BAK1, AIRIM, NASP, NSMCE2, CTU1, IDI1, KXD1, FAM25A, ITGAV, KCTD10, AHCY, USP8, SOCS5, ZNF236, CDK4, STN1, RAB1B,
PREPL, UBIAD1, ATP5PO, IGF2BP2, ARPC3, SHLD2, RAB1A, MRPL45, IFNL2, PIK3C3, RAP1B, TEN1, GFER, PRAC1, ZNF148, MPHOSPH8, MBTPS2, KRTAP12-4, CIAO2A, HIKESHI, RPN2, ADAR, PDSS1, TTC19, MIX23,
PRDM10, KRTAP5-5, ISY1-RAB43, CERS5, SCGB1C1, TFAM, DPAGT1, KDM2A, GJA1, FNBP4, PINX1, MTPAP, ANKRD65, NDUFA11, PPIL1, HYOU1, COIL, DHX33, DDX3X, SIGLEC11, URM1, RNF103-CHMP3, NDC1, PTMS, SARS2,
MIS18BP1, MED26, PFN1, DNAJA1, ADAT3, ATP5F1C, SEC16A, VTI1B, HIGD2A, NXT1, EFHD2, POMZP3, ARL6IP1, IDH3A, ACIN1, CSTF1, H3C15, CD3D, POLR1E, PPP1R14B, PROS1, KRTAP19-6, TRIM37, CNOT1, USP30,
POM121, LAGE3, PLA2G10, GOT2, EIF2B1, SLC4A7, NELFE, ELP6, NRDC, PARL, FBXL5, KRT86, MPRIP, ATP5F1B, RAB6A, PDCD5, STK3, HSPD1, SHQ1, TMEM242, SVBP, SUGT1, ATP5PB, FCER1A, DDX51,
FAM91A1, MCCD1, GAR1, KRTAP4-8, ANLN, SLIRP, TSEN2, PIK3CA, RPUSD4, TMEM258, C19orf53, CENATAC, POT1, SLC25A38, MLST8, EP400, NDUFAF1, KRTAP4-7, NOLC1, PHC1, MOB4, MANSC4, BRI3, CXCL2, RRAGA,
ETFRF1, FTSJ3, C1D, CRLS1, METTL15, RAD9A, TAX1BP3, CCNB1, PRKRA, ATP5MGL, SRP14, H2AC20, USP7, SLC25A5, ARL4A, ARMCX6, MAPRE1, PYURF, FAR2, EMC7, FKBP8, H2BC12, SFSWAP, HSP90B1, BRD7,
RPL36AL, CHCHD3, CXADR, INO80B, ZNF705D, JPT1, ADH5, SASS6, ALG13, TXNRD1, HMGCLL1, AK4, H2AB1, TLK2, PNKP, EXOSC1, NOP53, ATP5PF, DDX11, PNISR, ZNF593, LCE5A, KRTAP5-3, MTIF2, COXFA4,
TDG, PI4KA, MALL, KIF20A, AHCYL1, CCNL1, GMNN, RPN1, DIP2B, ATP5PD, MRPL47, PRCC, BZW1, UGP2, WDR46, ZNF431, GFM1, LSM12, IPO7, PRDX2, TMEM41A, NUDT10, THG1L, ACSL3, LLPH,
POTEG, FAM86C1P, IGLON5, NFE2L3, CA5A, DDX55, TAF13, RFPL2, MRPS5, ABHD17A, WDR45, UFC1, POLR1G, BTF3L4, RFC1, POTEE, KPNA4, EPCAM, TRIM49, AP1S2, KMT2A, CBX3, LGALS9C, NDUFAB1, MARS2,
MAD2L1BP, MRPL41, COX6B1, LAMTOR2, CTU2, AJM1, TUFM, ZNHIT6, CHRFAM7A, SYNCRIP, TPI1

Gene list: HEC-1
